# positive regulation of double-strand break repair via homologous recombination

Organism: Canis lupus familiaris
Source: Gene Ontology annotations
Aspect: biological process
Evidence codes: IBA biological aspect of ancestor; IEA electronic annotation; ISS sequence or structural similarity

Any process that activates or increases the frequency, rate or extent of double-strand break repair via homologous recombination.

Genes annotated directly (2):
- FANCB (FA complementation group B): involved in, IBA; IEA
- OOEP (oocyte expressed protein): involved in, ISS

Genes annotated directly: involved in, IEA (19):
- PELI1 (pellino E3 ubiquitin protein ligase 1)
- EPC2 (enhancer of polycomb homolog 2)
- MBTD1 (mbt domain containing 1)
- PRMT1 (protein arginine methyltransferase 1)
- MORF4L2 (mortality factor 4 like 2)
- SKP2 (S-phase kinase associated protein 2)
- VPS72 (vacuolar protein sorting 72 homolog)
- PARP1 (poly(ADP-ribose) polymerase 1)
- RUVBL2 (RuvB like AAA ATPase 2)
- ATM (ATM serine/threonine kinase)
- HDGFL2 (HDGF like 2)
- RUVBL1 (RuvB like AAA ATPase 1)
- MRGBP (MRG domain binding protein)
- ING3 (inhibitor of growth family member 3)
- BRD8 (bromodomain containing 8)
- WRAP53 (WD repeat containing antisense to TP53)
- DMAP1 (DNA methyltransferase 1 associated protein 1)
- EP400 (E1A binding protein p400)
- CREBBP (CREB binding protein)

Identifier: GO:1905168
Synonyms: positive regulation of HDR; positive regulation of homologous recombinational repair; positive regulation of homology-directed repair; positive regulation of HRR; positive regulation of Rad51-dependent recombinational repair; positive regulation of Rhp51-dependent recombinational repair
Parent terms: is a regulation of double-strand break repair via homologous recombination; is a positive regulation of DNA recombination; is a positive regulation of double-strand break repair
Regulates: positively regulates double-strand break repair via homologous recombination
